# neuroendocrine neoplasm

Organism: Homo sapiens
Source: Harmonizome dataset HPO Gene-Disease Associations
Set type: phenotype
Association: gene-phenotype associations by mapping disease genes to disease phenotypes
Measurement: association by data aggregation

An endocrine gland cancer that has_material_basis_in neuroendocrine cells. (Human Disease Ontology, DOID_169)

Genes (9):
KIF1B, NF1, PRKAR1A, RET, SDHAF2, SDHB, SDHC, SDHD, VHL

Link: http://compbio.charite.de/hpoweb/showterm?id=HP:0100634
